microRNA set: UBASH3A
Species: Homo sapiens
Database: miEAA, NPInter mature

microRNAs (7):
hsa-miR-4267, hsa-miR-29b-2-5p, hsa-miR-27b-3p, hsa-miR-27a-3p, hsa-miR-128-3p, hsa-miR-1237-3p, hsa-miR-766-3p
